GO term: negative regulation of dendritic spine morphogenesis
Species: Xenopus laevis
Database: Gene Ontology annotations
Description: Any process that decreases the rate, frequency, or extent of dendritic spine morphogenesis, the process in which the anatomical structures of a dendritic spine are generated and organized. A dendritic spine is a protrusion from a dendrite and a specialized subcellular compartment involved in synaptic transmission.
Identifier: GO:0061002
Parent terms: is a negative regulation of neuron projection development; is a negative regulation of dendritic spine development; is a regulation of dendritic spine morphogenesis
Regulates: negatively regulates dendritic spine morphogenesis
Aspect: biological process
Evidence codes: ISS sequence or structural similarity

Genes annotated directly (1):
- efna1.S (ephrin A1 S homeolog): acts upstream of or within, ISS
